Organism: Homo sapiens
Source: Harmonizome dataset HPO Gene-Disease Associations
Set type: phenotype
Association: gene-phenotype associations by mapping disease genes to disease phenotypes
Measurement: association by data aggregation

Genes (66):
SF3B4 UPF3B TAT ZDHHC9 VPS13B MAP2K2 ELN RAB3GAP2 SLC6A8 SEMA3E SLCO5A1 TGFBR1 COMT FGFR2 MAP2K1 OFD1 HIRA MED12 SULF1 SLC2A10 BCR TBX22 PIK3R1 COL11A1 EBP
CRKL SLC16A2 RNU4ATAC NECTIN1 RAB3GAP1 LIMK1 TBX1 COL11A2 UFD1 GTF2I NDP TGFBR2 NOTCH2 PEPD SCARF2 GORAB BMP2 BRAF BLM BAZ1B MAPK1 DHODH CHD7 TBL2 ESCO2
POLR1C ARVCF CLIP2 PYCR1 TCOF1 FGFR3 GP1BB NF1 KRAS GTF2IRD1 COL2A1 RAB40AL KIF7 POLR1D RFC2 LRP4

Gene list: cheekbone underdevelopment
Underdevelopment of the zygomatic bone. That is, a reduction in size of the zygomatic process of the temporal bone of the skull, which forms the middle and lateral inferior orbital margin. (Human Phenotype Ontology, HP_0010669)
Link: http://compbio.charite.de/hpoweb/showterm?id=HP:0010669
